Organism: Saccharomyces cerevisiae S288C
Source: Gene Ontology annotations
Aspect: cellular component
Evidence codes: IBA biological aspect of ancestor

Genes annotated directly (1):
- RRP8 (25S rRNA (adenine645-N1)-methyltransferase): part of, IBA

GO term: eNoSc complex
A chromatin silencing complex that recruits histone-modifying enzymes and upregulates silencing of rDNA in response to glucose starvation.
Identifier: GO:0061773
Synonyms: energy dependent nucleolar silencing complex
Parent terms: is a chromatin silencing complex; part of nucleolus
